# ISOSPAGLUMIC ACID

Organism: Homo sapiens
Source: Probes & Drugs

Targets (8):
- LMNA (lamin A/C): biochemical pActivity 6.3
- TDP1 (tyrosyl-DNA phosphodiesterase 1): biochemical pActivity 4.8
- KMT2A (lysine methyltransferase 2A): biochemical pActivity 4.45
- FFP: biochemical pActivity 4.25
- GRM3 (glutamate metabotropic receptor 3): agonist; biochemical pActivity 4.7
- RECQL (RecQ like helicase): biochemical pActivity 5.1
- ALDH1A1 (aldehyde dehydrogenase 1 family member A1): biochemical pActivity 4.42
- MEN1 (menin 1): biochemical pActivity 4.45
